Gene list: U11 snRNP
Species: Homo sapiens
Database: Enrichr library Jensen COMPARTMENTS
Set type: proteins located in a subcellular compartment
Resource: http://compartments.jensenlab.org/

Genes (13):
SCN4A, RNU12-2P, SNRNP70, HNRNPF, HNRNPH2, RNU4ATAC, RNU6ATAC, FUS, SRSF2, STRAP, SRSF1, SRSF5, RNU11
